Organism: Homo sapiens
Source: Harmonizome dataset GO Biological Process Annotations 2025
Set type: biological process
Association: gene-biological process associations from curated gene annotations
Measurement: association by literature curation

Genes (10):
ABCE1 GSPT2 MRPL58 MTRF1L APEH ETF1 HEMK1 MTRF1 GFM2 GSPT1

Gene list: translational termination
The process resulting in the release of a polypeptide chain from the ribosome, usually in response to a termination codon (UAA, UAG, or UGA in the universal genetic code). (Gene Ontology, GO_0006415)
Link: http://amigo.geneontology.org/amigo/term/GO:0006415
